mptp
Homo sapiens, Harmonizome dataset GeneRIF Biological Term Annotations

Set type: biological term
Association: gene-biological term associations from literature-supported statements describing functions of genes
Measurement: association by literature curation

Genes (13):
TP53, ITGB3, ITGA2B, PPIF, OTX2, PRKCZ, BAX, PRKCE, PINK1, AKT1, CYP2D6, SLC6A3, HSPA9
